Disease: paroxysmal nocturnal hemoglobinuria
Species: Danio rerio
Database: Alliance of Genome Resources disease annotations
Description: An acquired hemolytic anemia that is characterized by abdominal pain, hematuria, esophageal dysmotility and thrombosis, has material basis in defect in the cell membrane glycosyl phosphatidylinositols that protect red blood cells from the innate complement immune system.
Identifier: DOID:0060284
Synonyms: cold paroxysmal hemoglobinuria; Marchiafava Micheli Syndrome; paroxysmal hemoglobinuria
Parent terms: is a myelodysplastic syndrome; is a hemoglobinuria
Evidence codes: IEA electronic annotation

Associated genes (21):
- mhc2dbb (major histocompatibility complex class II DBB gene): implicated via orthology, IEA based on HLA-DQB1 (Hsa)
- cxcr4a (C-X-C motif chemokine receptor 4a): marker via orthology, IEA based on CXCR4 (Hsa)
- zgc:123107 (zgc:123107): implicated via orthology, IEA based on HLA-DQA1 (Hsa)
- mhc2daa (major histocompatibility complex class II DAA gene): implicated via orthology, IEA based on HLA-DQA1 (Hsa)
- c3a.4 (complement C3a, tandem duplicate 4): implicated via orthology, IEA based on C3 (Hsa)
- si:busm1-194e12.8 (si:busm1-194e12.8): implicated via orthology, IEA based on HLA-DQA1 (Hsa)
- c3a.2 (complement C3a, tandem duplicate 2): implicated via orthology, IEA based on C3 (Hsa)
- c3a.1 (complement C3a, tandem duplicate 1): implicated via orthology, IEA based on C3 (Hsa)
- c3a.6 (complement C3a, tandem duplicate 6): implicated via orthology, IEA based on C3 (Hsa)
- mhc2dab (major histocompatibility complex class II DAB gene): implicated via orthology, IEA based on HLA-DQB1 (Hsa)
- mhc2dcb (major histocompatibility complex class II DCB gene): implicated via orthology, IEA based on HLA-DQB1 (Hsa)
- pigt (phosphatidylinositol glycan anchor biosynthesis, class T): implicated via orthology, IEA based on PIGT (Hsa)
- c5 (complement C5): implicated via orthology, IEA based on C5 (Hsa)
- mhc2dgb (major histocompatibility complex class II DGB gene): implicated via orthology, IEA based on HLA-DQB1 (Hsa)
- c3b.2 (complement C3b, tandem duplicate 2): implicated via orthology, IEA based on C3 (Hsa)
- piga (phosphatidylinositol glycan anchor biosynthesis, class A): implicated via orthology, IEA based on PIGA (Hsa), SPT14 (Sce)
- cxcr4b (C-X-C motif chemokine receptor 4b): marker via orthology, IEA based on CXCR4 (Hsa)
- mhc2dga (major histocompatibility complex class II DGA gene): implicated via orthology, IEA based on HLA-DQA1 (Hsa)
- mhc2d8.45b1 (major histocompatibility complex class II d8.45b1): implicated via orthology, IEA based on HLA-DQB1 (Hsa)
- c3a.3 (complement C3a, tandem duplicate 3): implicated via orthology, IEA based on C3 (Hsa)
- c3b.1 (complement C3b, tandem duplicate 1): implicated via orthology, IEA based on C3 (Hsa)
